PCOLCE (Homo sapiens): relations recorded in curated interaction databases

PCOLCE interacts with AGRN (BioGRID) [PMID 29872149]; BMP1 (IntAct) [PMID 20207734]; COL2A1 (HPRD) [PMID 12393877]; COL3A1 (HPRD) [PMID 12105202]; DDX39A (BioGRID) [PMID 32393512]; ECT2 (BioGRID) [PMID 22990118]; HMGB1 (IntAct/BioGRID) [PMID 29721183]; MMP2 (IntAct) [PMID 20207734]; PLG (HPRD) [PMID 10625689]; PXN (BIND) [PMID 15163412]; S100A9 (IntAct) [PMID 28152021]; SDC1 (IntAct) [PMID 25286301]; TGOLN2 (BioGRID) [PMID 35696571]; TRIM67 (BioGRID) [PMID 36215168].